# autosomal recessive nonsyndromic deafness 100

Organism: Xenopus tropicalis
Source: Alliance of Genome Resources disease annotations
Evidence codes: IEA electronic annotation

An autosomal recessive nonsyndromic deafness characterized by prelingual onset of profound sensorineural deafness without vestibular involvement that has material basis in homozygous or compound heterozygous mutation in the PPIP5K2 gene on chromosome 5q21.1.

Associated genes (1):
- ppip5k2 (diphosphoinositol pentakisphosphate kinase 2): implicated via orthology, IEA based on PPIP5K2 (Hsa)

Identifier: DOID:0111638
Synonyms: autosomal recessive deafness 100; DFNB100; HEARING LOSS, AUTOSOMAL RECESSIVE 100; PPIP5K2-RELATED CONDITION
Parent terms: is a autosomal recessive nonsyndromic deafness
